Organism: Xenopus laevis
Source: Alliance of Genome Resources disease annotations
Evidence codes: IEA electronic annotation

Associated genes (2):
- bloc1s6.L (biogenesis of lysosomal organelles complex-1, subunit 6, pallidin L homeolog): implicated via orthology, IEA based on BLOC1S6 (Hsa)
- bloc1s6.S (biogenesis of lysosomal organelles complex-1, subunit 6, pallidin S homeolog): implicated via orthology, IEA based on BLOC1S6 (Hsa)

Disease: Hermansky-Pudlak syndrome 9
A Hermansky-Pudlak syndrome that has material basis in homozygous mutation in the gene encoding palladin (BLOC1S6) on chromosome 15q21.
Identifier: DOID:0060547
Synonyms: HPS9
Parent terms: is a Hermansky-Pudlak syndrome
